Organism: Saccharomyces cerevisiae S288C
Source: Saccharomyces Genome Database phenotype annotations

Genes whose perturbation gives this phenotype (1):
- AGC1 (citrin): null, classical genetics PMID:14622413

Phenotype: respiratory growth: absent (sodium acetate)
Parent terms: is a respiratory growth: absent
